Organism: Xenopus tropicalis
Source: Alliance of Genome Resources disease annotations
Evidence codes: IEA electronic annotation

Associated genes (1):
- popdc3 (popeye domain containing 3): implicated via orthology, IEA based on POPDC3 (Hsa)

Disease: autosomal recessive limb-girdle muscular dystrophy type 26
An autosomal recessive limb-girdle muscular dystrophy characterized by adult-onset weakness that primarily affects the proximal muscles of the lower limbs that has material basis in homozygous mutation in the POPDC3 gene on chromosome 6q21.
Identifier: DOID:0061131
Synonyms: autosomal recessive limb-girdle muscular dystrophy-26; LGMDR26
Parent terms: is a autosomal recessive limb-girdle muscular dystrophy
